Disease: immunodeficiency-centromeric instability-facial anomalies syndrome 4
Species: Homo sapiens
Database: GenCC gene-disease validity submissions
Identifier: MONDO:0014829

Genes (1):
- HELLS (helicase, lymphoid specific): moderate (autosomal recessive, ClinGen) PMID:23715323 PMID:26216346; strong (autosomal recessive, Labcorp Genetics (formerly Invitae)) PMID:26216346 PMID:26851945; strong (autosomal recessive, PanelApp Australia) PMID:26216346
